positive regulation of protein maturation
Homo sapiens, Harmonizome dataset GO Biological Process Annotations 2025

Link: http://amigo.geneontology.org/amigo/term/GO:1903319
Set type: biological process
Association: gene-biological process associations from curated gene annotations
Measurement: association by literature curation

Genes (11):
- ADAM8 (ADAM metallopeptidase domain 8)
- BAG2 (BAG cochaperone 2)
- CCBE1 (collagen and calcium binding EGF domains 1)
- ANGPTL8 (angiopoietin like 8)
- RHBDD1 (rhomboid domain containing 1)
- TNP2 (transition protein 2)
- TNP1 (transition protein 1)
- TFR2 (transferrin receptor 2)
- ASTL (astacin like metalloendopeptidase)
- NLRC4 (NLR family CARD domain containing 4)
- NKD2 (NKD inhibitor of Wnt signaling pathway 2)
